# CXXC4 (CXXC finger protein 4)

Organism: Homo sapiens
Source: ChEA3 tissue library, endocrine glands
Content: genes co-expressed with the factor in samples of this tissue

Co-expressed genes (300):
FRG2C, ZNF710, TLCD4-RWDD3, MKRN3, ACVR2A, ENKUR, UGT3A1, EXOC3L2, CLXN, GXYLT1P2, RP11-815J4.5, XTBD1P1, RP11-232D9.2, FBXW4P1, ENTR1P2, AC073464.4, CSNK1A1L, EEF1GP8, HNRNPA1P17, NELL1, RP11-23J18.1, ORM2, RAB3A, SERPINI2, LRRC37A6P,
CCL23, HIGD1AP1, SYN3, HOXB8, RBP5, CNOT7P1, AC005019.2, ZDHHC8BP, ZCCHC17, RASSF1, CCT6P2, ANPEP, CFL1P2, ACTG1P11, ACTG1P2, PRMT2IP, TMEM88, BRD7P2, RP4-635E18.9, STX18, SERTAD3, LDB1, CAPN13, PIWIL3, AP002381.2,
HLA-J, KRABD4, RWDD3, RPL23AP43, RPL8P2, RP11-705C15.2, CTD-2086L14.1, AL356289.1, SLC25A38, TMEM185A, CLEC18A, RP11-96L14.7, TUBG2, ZNF257, ODAD1, ARRDC1, PDIA5, ZNF593, RP11-314N13.10, AL353662.1, GRK7, NPHP1, TOX3, ZIK1P1, USP4,
CAMTA2, MCUB, KBTBD3, FAM180B, LAX1, ZSCAN10, ZNF391, SLC25A5P1, CDK2AP2, APOBEC3A, RP11-453N18.1, CCS, INSL6, SUCLA2, CUL1, CYP2B7P, XRCC1, CDKL3, MRPL49, LIAS, SLC12A3, ENTR1, ZNF681, FAM13C, TDRD1,
PDRG1, HDDC3, IFT43, AC010468.1, ZNF418, LRRC37A16P, ERAL1, SH2D6, CH17-60O17.11, IGHVII-44-2D, PCCB, SKIDA1, ITIH1, NOSIP, MYL10, PPP5C, DCAF4L1, AC019050.1, MOCS3, GALNT13, PLRG1, AC009245.3, RP5-859M6.1, FSD1, KNG1,
BCAP29, CFHR1, LINC00674, TCP11L1, RP11-3K16.1, C2CD2L, AC004980.9, THTPA, HNRNPA1P6, CATSPER2, ETV2, NIPA2, GAPDHP71, CTD-3105H18.18, MTCO3P13, KLK2, XTBD1, SPOP, GIMAP7, LMX1B, UBE2L6, FAM9B, RPIA, ENKD1, TMOD2,
RECQL4, ESR2, IMP4, LDHC, NUP54, FAM149B1, MAPDA, CCM2, TSEN54, EPN2, SLC52A1, AC013474.4, KCNK10, COPS4, TECPR1, FGF22, ZNF385C, PCYT1B, METTL26, VAMP5, ANKRD45, SDHD, EEF1A1P4, RP11-506B6.7, TPTEP1,
ASPA, RP11-619A10.1, ZNF107, RP11-339A7.1, RP11-1016B18.1, SEC11C, RP11-949J7.8, C4orf33, RARS2, MPV17L2, GSTA3, RP11-472B18.1, METTL6, SMIM10L2B, DZIP1, ZNF563, RP11-551L14.4, RPL35P5, AGBL2, RP11-33B1.1, ZNF587B, GRM7, RP11-313J2.1, ZNF969P, POLR3B,
ODCP, RASSF6, BRD7, TARS3, RP11-64K7.1, TRPV3, ADGRD2, MAML1, EVA1A, RPL12P4, AHSA1, VENTXP4, VTI1B, FNBP1P1, NTN5, ARMCX1, RP11-244E17.1, RNF170, BMP3, GYG2P1, PNPLA3, CTD-2554C21.2, KIF6, CPSF4, XKR5,
TANGO6, SCN9A, FFAR4, GSTA9P, RP11-1012A1.4, BNIP3P37, DYNC1LI2, VPS4A, ZNF626, UBE2L5, LRRC32, SLC19A3, LRRC37BP1, TECPR2, GSTCD, FAM117A, POMK, FAM74A4, LYSMD1, PSMD10, TNFRSF13C, SPATA6, ADAMTSL4, PPP5D1P, EFCAB5,
SNX2, SIVA1, SEC31A, NCR1, TADA2B, ZNF549, ANKRD13C, ZNF552, AC005281.1, DNAJC19, BMS1P2, PPM1F, NUDT16L1, CDC42EP1, CTD-2014B16.2, CCDC24, ARL2, SIGLEC1, NPM1P33, SMARCD3, RP11-307A17.2, MAP4K2, POLR2I, TMEM223, CAMK1D,
DYDC1, RP11-215A21.2, FER1L5, AKR7L, SSTR2, RCC1L, FAM231D, MCTS1, C8orf44, DCX, DACT1, SNRPN, RNF223, RNF181, AUNIP, PHC1, TARDBP, GSTA2, CNOT7, MAP1LC3B2, MTND1P9, KIF3C, SIX5, ZNF774, CRIPTO3
